Gene-disease associations from all sources, text mining included, DisGeNET
Organism: Homo sapiens

C1-C2 subluxation: COL2A1, MMP2, DDR2
C1-C2 vertebral abnormality: SKI
C1q DEFICIENCY: C1QB, C1QC, C1QA, JAG1, RNPC3
C2-C3 subluxation: FLNB
C3HEX, ABILITY TO SMELL: OR2J3
C4 Deficiency: CFB, C4A, HLA-C, HLA-DRB5, PGM3
C7 AND C6 DEFICIENCY, COMBINED SUBTOTAL: C7
C8 deficiency: C8A, C8B
C9 Deficiency: C9, TBX1
CADASILM: NOTCH3, HTRA1
CAMFAK syndrome: ERCC1, ERCC2, ERCC5
CAMPOMELIC DYSPLASIA WITH AUTOSOMAL SEX REVERSAL: SOX9, SOX9-AS1
CAMPTODACTYLY-ARTHROPATHY-COXA VARA-PERICARDITIS SYNDROME: PRG4, TPR, UROD, PSTPIP1, STAMBP
CANAVAN DISEASE, MILD: ASPA, SPATA22
CANCER OF MULTIPLE TYPES, SUSCEPTIBILITY TO: CHEK2
CANCER PROGRESSION AND TUMOR CELL MOTILITY: FGFR4
CANDIDIASIS, FAMILIAL, 5: IL17RA
CANDIDIASIS, FAMILIAL, 6: IL17F
CANDIDIASIS, FAMILIAL, 7: STAT1
CANDIDIASIS, FAMILIAL, 8: TRAF3IP2, TRAF3IP2-AS1
CANDIDIASIS, FAMILIAL, 9: IL17RC
CAP MYOPATHY 1: TPM3
CAP MYOPATHY 2: TPM2
CAP MYOPATHY, TPM3-RELATED (disorder): TPM3
CAPILLARY MALFORMATION-ARTERIOVENOUS MALFORMATION 1: RASA1, CCM2, CCNH
CAPILLARY MALFORMATION-ARTERIOVENOUS MALFORMATION 2: EPHB4, SLC12A9, ACVRL1, SMAD4
CAPOS syndrome: ATP1A3, OPA1
CARBONIC ANHYDRASE I DEFICIENCY: CA1
CARBONIC ANHYDRASE I, GUAM: CA1
CARBONIC ANHYDRASE II VARIANT: CA2
CARBONIC ANHYDRASE VA DEFICIENCY, HYPERAMMONEMIA DUE TO: CA5A
CARCINOMA, ADRENOCORTICAL, ANDROGEN-SECRETING: CYP21A2
CARDIAC ARRHYTHMIA WITH INCREASED SERUM CREATINE KINASE: BVES
CARDIAC ARRHYTHMIA, ANKYRIN-B-RELATED: ANK2
CARDIAC CONDUCTION DEFECT, SUSCEPTIBILITY TO: AKAP10
CARDIAC CONDUCTION DISEASE WITH OR WITHOUT DILATED CARDIOMYOPATHY: TNNI3K, FPGT-TNNI3K, LRRC53, COL25A1
CARDIAC, FACIAL, AND DIGITAL ANOMALIES WITH DEVELOPMENTAL DELAY: TRAF7
CARDIAC-UROGENITAL SYNDROME: MYRF, TMEM258
CARDIOENCEPHALOMYOPATHY, FATAL INFANTILE, DUE TO CYTOCHROME c OXIDASE DEFICIENCY 2: COX15, CUTC
CARDIOENCEPHALOMYOPATHY, FATAL INFANTILE, DUE TO CYTOCHROME c OXIDASE DEFICIENCY 3: COA5
